# TUFA

Organism: Escherichia coli K-12
Source: Enrichr library PPI Hub Proteins
Set type: proteins that physically interact with the named protein or belong to its complex
Resource: http://amp.pharm.mssm.edu/X2K

Genes (154):
rph, metN, dnaQ, greA, dgcM, nrdB, ycfH, mutL, polA, nrdA, ffh, mlaF, srmB, pth, cca, clpP, hypD, afuC, mutS, ftsE, rpsB, rapZ, narG, priA, mreB,
yejF, ftsA, secA, dnaA, lysU, xylA, ileS, acrF, dxs, rpoB, hscB, alaA, pyrH, dnaK, mukB, ydiH, queC, murA, ybeD, murI, ssb, cra, clpA, helD, nikA,
rpoD, hslU, tsf, patZ, fusA, rho, fabZ, tdcD, nikD, rhlB, rsgA, rne, rlmN, tsaD, cutA, prs, pepT, uspG, cedA, gatB, glyQ, hinT, hslV, ftsZ, dnaB,
nikE, ppa, ibpB, sspB, cbpA, ybjX, can, clpX, hybC, kdsB, rpoS, lon, glmM, yjjV, yicC, dmlA, lpxB, fdnG, ubiU, rpsE, usg, era, rcsB, malT, kdsA,
gyrB, yqaB, gatY, yidA, ydhQ, yheS, yoaA, cadA, murC, grpE, pstB, ubiE, spoT, recJ, viaA, pta, metK, hfq, hrpA, ribE, rplD, recB, nth, yaaA, abpB,
ruvB, nikR, ravA, ulaR, ppsR, narH, tmk, pncB, metQ, ygeV, dnaJ, rsmD, fabA, dnaE, plsB, nusA, alaS, miaB, clpB, rlmE, gyrA, hslO, valS, uvrY, ibpA,
moaA, argP, rlhA, holE
